cytoskeletal protein binding
Xenopus tropicalis, Gene Ontology annotations

Binding to a protein component of a cytoskeleton (actin, microtubule, or intermediate filament cytoskeleton).

Identifier: GO:0008092
Parent terms: is a protein binding
Child terms with annotated genes: actin binding (276); tropomyosin binding (11); tubulin binding (229); myosin binding (23); vinculin binding (2); kinesin binding (13); troponin C binding (2); ankyrin binding (1); spectrin binding (6); filamin binding (3); troponin I binding (2); troponin T binding (1); titin binding (1); telethonin binding (3); dynactin binding (5); actinin binding (10); tau protein binding (1); FATZ binding (3)
Aspect: molecular function
Further genes annotated only to more specific terms: 531
Evidence codes: IBA biological aspect of ancestor; IEA electronic annotation

Genes annotated directly (1):
- cimap3 (ciliary microtubule associated protein 3): enables, IBA

Genes annotated directly: enables, IEA (29):
anxa2, cald1, ctnna1, epb41, epb41l1, epb41l2, epb41l3, epb41l4a, epb41l4b, epb41l5, ezr, farp1, frmd3, frmd5, kif3a, LOC100485014, lsp1, mical2, mical3, msn, nf2, plec, ptpn3, ptpn4, rdx,
slc4a1, spef1, tnnc1, ttn
